Curated gene-disease associations, DisGeNET
Organism: Homo sapiens
Each line gives the genes, then the name.

CAD -> EPILEPTIC ENCEPHALOPATHY, EARLY INFANTILE, 50
MDH2 -> EPILEPTIC ENCEPHALOPATHY, EARLY INFANTILE, 51
SCN1B -> EPILEPTIC ENCEPHALOPATHY, EARLY INFANTILE, 52
SYNJ1 -> EPILEPTIC ENCEPHALOPATHY, EARLY INFANTILE, 53
HNRNPU -> EPILEPTIC ENCEPHALOPATHY, EARLY INFANTILE, 54
PIGP -> EPILEPTIC ENCEPHALOPATHY, EARLY INFANTILE, 55
YWHAG -> EPILEPTIC ENCEPHALOPATHY, EARLY INFANTILE, 56
KCNT2 -> EPILEPTIC ENCEPHALOPATHY, EARLY INFANTILE, 57
NTRK2 -> EPILEPTIC ENCEPHALOPATHY, EARLY INFANTILE, 58
GABBR2 -> EPILEPTIC ENCEPHALOPATHY, EARLY INFANTILE, 59
CNPY3 -> EPILEPTIC ENCEPHALOPATHY, EARLY INFANTILE, 60
ADAM22 -> EPILEPTIC ENCEPHALOPATHY, EARLY INFANTILE, 61
SCN3A -> EPILEPTIC ENCEPHALOPATHY, EARLY INFANTILE, 62
CPLX1 -> EPILEPTIC ENCEPHALOPATHY, EARLY INFANTILE, 63
RHOBTB2 -> EPILEPTIC ENCEPHALOPATHY, EARLY INFANTILE, 64
CYFIP2 -> EPILEPTIC ENCEPHALOPATHY, EARLY INFANTILE, 65
PACS2 -> EPILEPTIC ENCEPHALOPATHY, EARLY INFANTILE, 66
CUX2 -> EPILEPTIC ENCEPHALOPATHY, EARLY INFANTILE, 67
TRAK1 -> EPILEPTIC ENCEPHALOPATHY, EARLY INFANTILE, 68
CACNA1E -> EPILEPTIC ENCEPHALOPATHY, EARLY INFANTILE, 69
KCNQ2 -> EPILEPTIC ENCEPHALOPATHY, EARLY INFANTILE, 7
PHACTR1 -> EPILEPTIC ENCEPHALOPATHY, EARLY INFANTILE, 70
PPP3CA -> EPILEPTIC ENCEPHALOPATHY, INFANTILE OR EARLY CHILDHOOD, 1
GABRB2 -> EPILEPTIC ENCEPHALOPATHY, INFANTILE OR EARLY CHILDHOOD, 2
ATP6V1A -> EPILEPTIC ENCEPHALOPATHY, INFANTILE OR EARLY CHILDHOOD, 3
NPR2 -> EPIPHYSEAL CHONDRODYSPLASIA, MIURA TYPE
COL9A3 -> EPIPHYSEAL DYSPLASIA, MULTIPLE, 3
SLC26A2 -> EPIPHYSEAL DYSPLASIA, MULTIPLE, 4
MATN3 -> EPIPHYSEAL DYSPLASIA, MULTIPLE, 5
COL9A1 -> EPIPHYSEAL DYSPLASIA, MULTIPLE, 6
CANT1 -> EPIPHYSEAL DYSPLASIA, MULTIPLE, 7
CACNB4 -> EPISODIC ATAXIA, TYPE 5
SLC1A3 -> EPISODIC ATAXIA, TYPE 6 (disorder)
TRPA1 -> EPISODIC PAIN SYNDROME, FAMILIAL, 1
SCN10A -> EPISODIC PAIN SYNDROME, FAMILIAL, 2
SCN11A -> EPISODIC PAIN SYNDROME, FAMILIAL, 3
VHL -> ERYTHROCYTOSIS, FAMILIAL, 2
EPO -> ERYTHROCYTOSIS, FAMILIAL, 5
AP1S1 -> ERYTHROKERATODERMIA VARIABILIS 3 (disorder)
GJB3, GJA1 -> ERYTHROKERATODERMIA VARIABILIS ET PROGRESSIVA 1
